ZHX3 (zinc fingers and homeoboxes 3)
Homo sapiens, ChEA3 tissue library, other lower GI

Content: genes co-expressed with the factor in samples of this tissue

Co-expressed genes (300):
AKAP13, ELMO2, TBC1D2B, RP11-438J1.1, AMMECR1L, LARGE1, LPIN1, CD44, HNRNPA1P49, NUTM2G, SRGAP2, XYLT1, PHB1P6, SIK2, DNM1P51, TBC1D3P5, HIVEP2, PTPRM, PHB1P9, MTHFD1L, SASH1, TANC2, MARCKSL1P1, RGP1, ZNF275,
AMZ1, UBR4, EMC1, CLCN6, LAMA2, SIMC1, CRTC3, FBXW8, NAV1, ATP8B2, EVC, WASHC2C, SNX18P1Y, TNFAIP1, PTPN9, SMURF1, FYCO1, TCAF1P1, BDKRB2, URB1, DCTN5, GAB2, EP400, NID1, RP1-131F15.2,
ARHGAP21, TSKU, S1PR3, PRKCA, ADCY3, CUX1, NUTM2B, CLSTN2, KLF7, ANKFY1, WASHC5, BAG3, RP11-460I13.6, TPCN2, SLC35E1P1, SNED1, MASP1, NUTM2D, NOMO1, RP4-631H13.6, NOMO3, TEX261, LIMD1, PDGFRB, LAMB1,
MTHFD1P1, SNX19, BACE1, C1RL, MYOF, ABLIM3, LRP1, CNTNAP1, ATF7, ZNF839, RP11-17P16.2, UNC119B, HNRNPA1P59, SELENON, CRISPLD2, CSPG4P11, MTMR3, GUSBP4, NDST2, AC000078.5, FAM86MP, TRAM2, RP11-275F13.3, PHF21A, ERMAP,
ELOA, RPL13P4, LPAR1, RNF185, PRDM4, PPP3CC, KPNA6, KLF17P2, KIAA0513, TTC28, PCDHGC5, SERINC4, ESYT1, SMAD3, SHC3, TRAPPC10, ZRANB1, CLCP1, TNFRSF10D, AHNAK, IGSF5, DIP2C, PTPRS, GANC, CTTNBP2NL,
DYNC1H1, SMG6, H3-4, SPARC, SH3BP5, EIF4EBP1P1, ZFP41, UST, VPS13D, RP11-718M20.5, DRAM1, PDPR, SCN8A, SNCAIP, CH17-472G23.1, C6orf89, DOCK1, MMS19, SEMA5A, GALNT2, EHBP1, RP11-203P23.2, STXBP1, TRANK1, PRDM2,
SH3PXD2A, DNMBP, C14orf132, JRK, CSMD2, RP5-1063M23.3, LUZP1, CTB-152G17.4, HMBOX1, ABL2, CASTOR2, SEC31A, KSR1, ATP2A2, LARP6, CH17-472G23.4, SCD, HLA-DPB2, FOXL2NB, SBF2, FBXO10, ADAMTS1, IGF2R, NXNL1, IGF1R,
APBB2, WDFY3, CTC-281F24.5, NPC1, SNX33, TPST1, ZDHHC7, PCDHGA1, MMP2, TGM2, RGPD5, PCDHGB3, CDH13, ECE1, AXL, FBLN5, DNM1P47, PXDN, MXRA7, COL15A1, GPR107, FARP1, AC007677.2, PDGFRA, AREL1,
RP3-522J7.5, USP10, ERVFRD-1, ERC1, CERS2, HDLBP, FAM53C, YAP1P1, ERMP1, FOXD1, MAMLD1, MORC2, RP11-19N8.2, KIF26B, TMEM43, MTND1P11, UBAP2L, H2AZP3, SLC2A10, SYNE3, OR6L2P, KAZN, HCG9P5, RP11-184J23.2, MAP3K4,
ZNF629, R3HDM2, GABARAPL1, SETD7, IDS, ST3GAL1, RIMBP3, RP11-307F22.2, LAMC1, NOTCH2NLA, KIF28P, GALNT11, RP11-20P5.2, ATP2B4, ADAM20, GPR137B, PTGS1, TET3, NOMO2, CDC42EP3, NUTM2A, CACNA1C, SEC24D, YLPM1, DUXAP9,
DNM1P34, SPEN, COL6A3, BLTP2, RP11-690I21.1, HDAC3, HOXD10, AP000925.2, SZT2, RFTN1, MYO5A, ANKRD40, RPTOR, CDC42BPA, TNFRSF10B, GARNL3, ZNF410, KANK1, EVA1C, RP11-17E4.1, DPYSL2, PRDM7, OR1L8, DENND5A, MRPL42P6,
TAF1, PPP2R1B, STIM1, RP13-461N9.2, ADRA1D, PCDHGB2, GUSBP9, OSMR, SNRPCP4, RP4-614C10.1, ZCCHC24, RP11-452J6.2, GLE1, PPP2R2B, THBS2, ALDH1L2, CRAMP1, CTDSP2, RP11-589M4.4, SPECC1, CARINH, PPP1R14BP5, TRRAP, KCTD10, NUP98
